Organism: Homo sapiens
Source: Enrichr library DisGeNET
Set type: genes associated with a disease
Resource: https://www.disgenet.org

Genes (15):
- AKT1 (AKT serine/threonine kinase 1)
- ALAD (aminolevulinate dehydratase)
- BAP1 (BRCA1 associated deubiquitinase 1)
- CST3 (cystatin C)
- CSTB (cystatin B)
- CTSL (cathepsin L)
- HES1 (hes family bHLH transcription factor 1)
- MIB1 (MIB E3 ubiquitin protein ligase 1)
- MKI67 (marker of proliferation Ki-67)
- MLLT10 (MLLT10 histone lysine methyltransferase DOT1L cofactor)
- MMP9 (matrix metallopeptidase 9)
- NF2 (NF2, moesin-ezrin-radixin like (MERLIN) tumor suppressor)
- PGR (progesterone receptor)
- PTEN (phosphatase and tensin homolog)
- SMO (smoothened, frizzled class receptor)

Gene list: Papillary Meningioma
